microRNA set: protein-lipid complex assembly
Species: Homo sapiens
Database: miEAA, miRPathDB GO Biological process mature

microRNAs (1):
hsa-miR-1911-5p
